Disease: keratosis
Species: Drosophila melanogaster
Database: Alliance of Genome Resources disease annotations
Description: A skin disease characterized_by growth of keratin on the skin or mucous membranes.
Identifier: DOID:161
Synonyms: Keratoderma Blennorrhagicum; Keratoma; Keratomas; Keratoses; Keratosis Blennorrhagica
Parent terms: is a skin disease
Child terms with annotated genes: erythrokeratodermia variabilis (3); acrokeratosis verruciformis (1); ichthyosis (61); keratosis follicularis (3); palmoplantar keratosis (30); porokeratosis (5); cholesteatoma (7); actinic keratosis (5)
Evidence codes: IEA electronic annotation

Associated genes (8):
- Cat (Catalase): implicated via orthology, IEA based on CAT (Hsa)
- CatB (Catalase B): implicated via orthology, IEA based on CAT (Hsa)
- cd (cardinal): implicated via orthology, IEA based on MPO (Hsa)
- CG10211 (uncharacterized protein): implicated via orthology, IEA based on MPO (Hsa)
- CtsB (Cathepsin B): implicated via orthology, IEA based on CTSB (Hsa)
- cysu (Curly Su): implicated via orthology, IEA based on MPO (Hsa)
- Etl1 (Etl1): implicated via orthology, IEA based on SMARCAD1 (Hsa)
- Pxt (Peroxinectin-like): implicated via orthology, IEA based on MPO (Hsa)

Further genes annotated to more specific terms (109):
Spn28F, CG8534, CG31871, CG31954, LRP1, Pmvk, Kank, CG33110, Spn88Ea, Decay, CG32109, Fpps, dl, Wnt10, CG8299, CG8888, Spn28Da, Gba1a, Tl, Sb, Gba1b, osy, Kdsr, nec, S2P,
CG9458, dob, spict, puml, Spn88Eb, Eglp1, CG32808, FoxP, Orai, Spn47C, Spn42Dd, CG17821, CG18301, Snap29, AP-1sigma, St1, Eglp2, CG31522, Spn27A, CG16904, CG31089, Fatp3, bib, Try29F, arm,
MFS18, SERCA, hoe1, Mvk, CG45049, bond, CG7329, CG13801, CG18609, CG30008, Stim, CG9459, LBR, sima, sit, Spn38F, Dif, Lip4, Drip, p53, St3, CG11262, rho-5, Elovl7, Spn28B,
Lip3, Aldh-III, CG32354, CG5326, Acsl, ldd, schlank, Spn42Dc, eloF, CG31141, Np, Spn28Db, CG6287, PIG-L, Toll-9, bmm, Mvd, Fatp1, Tehao, Tg, Xpd, CG6660, nan, Spn53F, CG31523,
LTV1, Gnpnat, Spn43Aa, CG8093, Eglp4, hoe2, CG31693, PIG-A, Spn31A
